Kinase: NTRK2 (neurotrophic receptor tyrosine kinase 2)
Organism: Homo sapiens
Source: KEA3, PhosD.All library
Content: substrates predicted by PhosD

Predicted substrates (9):
- KCNA4 (potassium voltage-gated channel subfamily A member 4)
- KCNA5 (potassium voltage-gated channel subfamily A member 5)
- TNK2 (tyrosine kinase non receptor 2)
- NTRK2 (neurotrophic receptor tyrosine kinase 2)
- KCNA2 (potassium voltage-gated channel subfamily A member 2)
- FYN (FYN proto-oncogene, Src family tyrosine kinase)
- CD3D (CD3 delta subunit of T-cell receptor complex)
- KCNA1 (potassium voltage-gated channel subfamily A member 1)
- EGFR (epidermal growth factor receptor)
